Term: Wolf-Hirschhorn syndrome
Species: Homo sapiens
Database: DISEASES (Jensen lab), knowledge channel; confidence from 1 to 5
Description: A chromosomal deletion syndrome that is characterized by distinct craniofacial features, hypotonia and intellectual disability and has material basis in a hemizygous deletion of chromosome 4p16.3.
Identifier: DOID:0050460
Synonyms: 4p deletion syndrome; 4P PARTIAL MONOSOMY SYNDROME; 4p- Syndrome; CHROMOSOME 4p16.3 DELETION SYNDROME; chromosome 4p deletion syndrome; Chromosome 4p Monosomy
Parent terms: is a chromosomal deletion syndrome; is a Multiple Abnormalities

Genes annotated directly: confidence 5, MedlinePlus (4):
CPLX1, LETM1, MSX1, NSD2
